# GO0060028 convergent extension involved in axis elongation

Organism: Mus musculus
Source: miEAA, miRWalk GO mature

microRNAs (3):
- mmu-miR-181a-5p
- mmu-miR-223-3p
- mmu-miR-7b-5p
